Transcription factor: PAX8 (paired box 8)
Species: Homo sapiens
Database: ChEA3 tissue library, osteoblast
Content: genes co-expressed with the factor in samples of this tissue

Co-expressed genes (300):
ERV3-1, DNAH1, ZNF160, OGT, UBE2Q2P1, AC007562.1, IKZF2, WSB1, TSHZ3, LINC01347, ZNF514, RNPC3, NBPF11, ZNF528, C1orf198, DCUN1D3, GPR135, ZXDC, ZNF559-ZNF177, ZNF117, DMTF1, ZNF224, ZNF841, N4BP2L2, TRIM66,
PFN1P2, STAG3, RP11-619A10.1, NBEA, PKD1P6, RBM33, BCLAF3, AF011889.5, STAG3L2, HOXD3, POLI, RP11-1212A22.1, LRCH3, TMPRSS9, TUT4, EIF5AL1, PHYKPL, GLS, AGO4, RP11-466F5.4, CLEC2D, USP35, UVSSA, UBR4, MTRNR2L5,
PTPRM, RPS12P20, KRIT1, RP11-504P24.3, PPP1R12B, TTC14, VGLL3, AC010642.2, CICP14, ZBTB1, SMG1P7, ZNF436, CCNL1, MKNK1, RP11-274B21.1, ADAMTS10, NBPF12, ZNF333, CTB-75G16.1, RPL32P3, PMS2P3, TMEM47, FNBP4, RUFY3, CCDC136,
CTD-2245F17.3, PLEKHH2, ZNF44, KLHL36, PCMTD1, FYRD1, HECTD4, GPT, UBN2, CDK13, ZNF234, SPAAR, NPIPB4, CFH, RP11-646I19.1, KLC1, KCTD18, PARGP1, PROX2, CROCCP3, OSMR, NCOA3, CTC-209L16.1, CLDN18, PMS2CL,
UBE2FP3, MZF1, RAB11FIP1P1, SLC13A4, VMAC, CEP126, ECPAS, EDA2R, PDXDC2P, KMT2C, IL18BP, ANTXR2, RIMKLBP2, ZC3HAV1L, AC008155.2, POLR1HASP, HOOK2, GTF2IP12, CTIF, HERC2P9, GTF2IRD2B, RP4-777O23.3, VWA8, EFCAB13, HHIPL1,
CRIM1, LRRC37A3, ZC3H11A, MYOM1, PTTG1IP, CMYA5, CHD2, RALGAPA1, CARF, GARRE1, WASH5P, IMMP1LP1, USP40, SH3YL1, POLM, TTC28, TEP1, VPS13A, ARNT, PSEN1, CEACAM19, WDFY3, TXNIP, ZKSCAN8, MLH3,
KRT18P38, GAPDHP16, TBC1D24, TXNDC8, PRMT2, UBAP1L, COX7A1, BRD10, NRBP2, CYP2C8, BTBD8, CALCOCO2, PARP1P2, CEPT1, HELZ, STIM1, NPHP3, DDX43, IFT172, FAM231D, RBM5, LONP2, ZFYVE9, PKD2, RALGAPA2,
CCDC162P, HERPUD2, TSC1, RPL23AP64, PKD1, ZNF767P, RP11-419C5.2, NPIPB5, SCART1, CCDC144BP, CYP2F2P, DIDO1, RNASET2, WDR11, WDR27, CBR4, PTPRD, TMEM260, RP11-113K21.1, ACCS, RP11-568G11.4, ALPK2, TANC2, TP53BP1, KIAA1614,
TMOD4, ZFC3H1, SCYL3, KLHDC1, RP4-800G7.2, SZT2, ZKSCAN1, PDE1C, EZH1, RABL2A, GON4L, RSRP1, SS18, MPDZ, AMOTL2, PKD1P1, TTLL3, METTL21EP, LINGO2, KIAA0753, PHC3, FAM13B, ABCA7, SCAND2P, HSPB6,
ESR1, AKAP13, FBXO42, EPHA3, PHKB, ARHGAP5, ERMAP, C1QTNF9, VPS13B, INTS3, IDUA, ATG14, BTAF1, TTC13, GTF2IP1, AC008280.1, TJP1, ACAD11, ARID5B, DCDC2B, ZNF91, TTC39B, TRPM4, RBMS3, ARHGEF34P,
ZNF780B, RPL13AP17, INPP5B, AGAP5, CAPN13, KMT2E, CLIP1, FYCO1, NPIPA1, AMY2B, LRRC37A16P, SH3GL1P1, OSTCP8, TBX15, LRP2BP, BMS1P1, PLAGL1, MTMR3, RPL21P11, AC008074.1, IQCN, INVS, EFEMP1, DDX17, DOP1A,
ZNF33A, AHSA2P, SNRK, ABCA2, PIAS1, MARCKSL1P1, TTBK2, PAN3, RP11-574K11.31, EPS15, ERCC5, MON2, SLC27A1, PC, MYL5, CROCC, GCNT1, CYP2D7, CH17-5A7.1, RP11-126O22.3, DCAF8, PCNX2, MBNL2, ZNF37BP, NBPF15
